AIDS dementia complex
Homo sapiens, miEAA, MNDR precursor

microRNAs (20):
- hsa-mir-708
- hsa-mir-299
- hsa-mir-432
- hsa-mir-497
- hsa-mir-130a
- hsa-mir-195
- hsa-mir-377
- hsa-mir-495
- hsa-mir-410
- hsa-mir-122
- hsa-mir-338
- hsa-mir-584
- hsa-mir-98
- hsa-mir-126
- hsa-mir-873
- hsa-mir-216b
- hsa-mir-142
- hsa-mir-335
- hsa-mir-136
- hsa-mir-19a
